abnormal follicular b cell morphology
Mus musculus (genes given as human orthologs), Harmonizome dataset MPO Gene-Phenotype Associations

any structural anomaly of a resting mature B cell with distinct phenotypic characteristics (CD23-positive, CD21-positive) found typically in the B cell follicle region of the spleen and lymph nodes (Mammalian Phenotype Ontology, MP_0008172)

Link: http://www.informatics.jax.org/searches/Phat.cgi?id=MP:0008172
Set type: phenotype
Association: gene-phenotype associations from phenotyping studies of knockout mice
Measurement: association by various assays depending on phenotype

Genes (50):
- CD5 (CD5 molecule)
- ARHGEF1 (Rho guanine nucleotide exchange factor 1)
- PGM3 (phosphoglucomutase 3)
- SPPL2A (signal peptide peptidase like 2A)
- ZBTB1 (zinc finger and BTB domain containing 1)
- SIAE (sialic acid acetylesterase)
- PLCG2 (phospholipase C gamma 2)
- MTOR (mechanistic target of rapamycin kinase)
- PTPN2 (protein tyrosine phosphatase non-receptor type 2)
- CD72 (CD72 molecule)
- BCL2L11 (BCL2 like 11)
- ATP11C (ATPase phospholipid transporting 11C (ATP11C blood group))
- AIRE (autoimmune regulator)
- TRAF3IP2 (TRAF3 interacting protein 2)
- HAX1 (HCLS1 associated protein X-1)
- BTK (Bruton tyrosine kinase)
- IKZF3 (IKAROS family zinc finger 3)
- TLR8 (toll like receptor 8)
- BCL10 (BCL10 immune signaling adaptor)
- IGHM (immunoglobulin heavy constant mu)
- CR2 (complement C3d receptor 2)
- LYN (LYN proto-oncogene, Src family tyrosine kinase)
- BCL3 (BCL3 transcription coactivator)
- PRKCD (protein kinase C delta)
- TNFRSF13B (TNF receptor superfamily member 13B)
- TLR7 (toll like receptor 7)
- TNFSF13B (TNF superfamily member 13b)
- BLNK (B cell linker)
- PIK3AP1 (phosphoinositide-3-kinase adaptor protein 1)
- WAS (WASP actin nucleation promoting factor)
- APOE (apolipoprotein E)
- NEDD9 (neural precursor cell expressed, developmentally down-regulated 9)
- NFKBIA (NFKB inhibitor alpha)
- SOCS1 (suppressor of cytokine signaling 1)
- IRF8 (interferon regulatory factor 8)
- CYLD (CYLD lysine 63 deubiquitinase)
- FAS (Fas cell surface death receptor)
- FLI1 (Fli-1 proto-oncogene, ETS transcription factor)
- NFKB2 (nuclear factor kappa B subunit 2)
- BMAL1 (basic helix-loop-helix ARNT like 1)
- SFN (stratifin)
- PTPN22 (protein tyrosine phosphatase non-receptor type 22)
- SIGLEC1 (sialic acid binding Ig like lectin 1)
- SPNS2 (SPNS lysolipid transporter 2, sphingosine-1-phosphate)
- BMF (Bcl2 modifying factor)
- RRAS2 (RAS related 2)
- PTPRC (protein tyrosine phosphatase receptor type C)
- KLHL6 (kelch like family member 6)
- BIRC3 (baculoviral IAP repeat containing 3)
- PARP14 (poly(ADP-ribose) polymerase family member 14)
